Organism: Homo sapiens
Source: miEAA, miRBase Seed family mature

microRNAs (1):
hsa-miR-384

microRNA set: UUCCUAG
